GO term: interleukin-12 complex
Species: Canis lupus familiaris
Database: Gene Ontology annotations
Description: A protein complex that is composed of an interleukin-12 alpha (p35, product of the IL12A gene) and an interleukin-12 beta subunit (p40, product of the IL12B gene) and is secreted into the extracellular space.
Identifier: GO:0043514
Synonyms: IL-12 complex
Parent terms: is a extracellular protein-containing complex
Aspect: cellular component
Evidence codes: IBA biological aspect of ancestor; IEA electronic annotation

Genes annotated directly (2):
- IL12B (interleukin 12B): part of, IBA; IEA
- IL12A (interleukin 12A): part of, IBA; IEA
